# aedeagus

Organism: Drosophila melanogaster
Source: FlyBase phenotype annotations (phenotypic class, or the anatomical structure affected)

A tubular organ with a single external opening called phallotrema. The aedeagus is entirely membranous and laterally covered with fringe-like, irregular rows of long and blunt scales.

Genes whose perturbation gives this phenotype (12):
- Abd-B (Abdominal B): Abd-B<unspecified> (cell autonomous, somatic clone) PMID:11152632
- dpp (decapentaplegic): dpp<d12> PMID:9799432; dpp<10638> PMID:9799432; dpp<αTub84B.PZ> PMID:9799432
- dsx (doublesex): dsx<12>; dsx<13>; dsx<2>; 2 more
- en (engrailed): en<2> PMID:6418586; en<1> PMID:6418586; en<7> PMID:6418586; 4 more
- hh (hedgehog): hh<AC> (somatic clone) PMID:9799432; hh<4> PMID:9799432; hh<lacZ> PMID:9799432; 1 more
- ix (intersex): ix<5> (ectopic) PMID:12448853
- ken (ken and barbie): ken<1> PMID:8244010
- Pka-C1 (Protein kinase, cAMP-dependent, catalytic subunit 1): Pka-C1<B3> PMID:9006081
- Poxn (Pox neuro): Poxn<ΔM22-B5> PMID:12421707
- sim (single-minded): sim<J1-47> PMID:12221007
- sx (sexcombless): sx<1> PMID:17248233
- wg (wingless): wg<Act5C.PS> PMID:27747421; wg<l-17> PMID:9006081; wg<Act5C.PS> PMID:9799432; 1 more

Identifier: FBbt:00004852
Synonyms: penis
Parent terms: is a integumentary specialization; is a male-specific anatomical entity; part of phallus
